Organism: Bos taurus
Source: Gene Ontology annotations
Aspect: biological process
Evidence codes: IBA biological aspect of ancestor; IEA electronic annotation; ISS sequence or structural similarity

Genes annotated directly (6):
- C2: involved in, IEA; IBA
- C3: involved in, IEA; IBA
- C4A: involved in, IEA; IBA; ISS
- C6: involved in, IEA; ISS; IBA
- C7: involved in, IEA; ISS; IBA
- C9: involved in, ISS; IBA; IEA

Genes annotated directly: involved in, IBA (4):
- C8A
- CFH
- LOC100336868
- LOC519737

Genes annotated directly: involved in, IEA (10):
CFI, CFB, C1R, MASP1, C8G, C4B, COLEC11, C1S, C5, MASP2

Further genes annotated to more specific terms (10):
C1QB GZMK A0A3Q1M3L6 C1QA CFD MBL2 KRT1 FCN1 A0A3Q1LPG0 MBL1

GO term: complement activation
Any process involved in the activation of any of the steps of the complement cascade, which allows for the direct killing of microbes, the disposal of immune complexes, and the regulation of other immune processes; the initial steps of complement activation involve one of three pathways, the classical pathway, the alternative pathway, and the lectin pathway, all of which lead to the terminal complement pathway.
Identifier: GO:0006956
Synonyms: complement cascade; complement response
Parent terms: is a immune effector process; is a activation of immune response; is a humoral immune response
Child terms with annotated genes: complement activation, lectin pathway (11); complement activation, alternative pathway (4); complement activation, classical pathway (9); complement activation, GZMK pathway (9)
